Organism: Schizosaccharomyces pombe
Source: PomBase single-locus phenotype annotations

Genes whose perturbation gives this phenotype (1):
- rhp6 (ubiquitin-conjugating enzyme E2 2): rhp6+ (wild_type, Overexpression, reporter gene assay) PMID:17363370

Phenotype: increased histone H3-K9 monomethylation at centromere during vegetative growth
A cellular process phenotype observed in the vegetative growth phase of the life cycle in which the monomethylation of lysine at position 9 of histone H3 in centromere inner repeat regions occurs to a greater extent than normal.
Identifier: FYPO:0007844
Synonyms: increased centromeric histone H3-K9 monomethylation during vegetative growth; increased histone H3 K9 monomethylation at centromere during vegetative growth; increased histone H3K9 monomethylation at centromere during vegetative growth; increased histone lysine H3 K9 monomethylation at centromere during vegetative growth
Parent terms: is a increased histone H3-K9 methylation at centromere during vegetative growth
